Organism: Danio rerio
Source: FishEnrichr library Phenotype GeneRIF Predicted zscore
Set type: genes predicted for the term from their co-expression with genes already linked to it

Genes (131):
tbp, ncapd2, ctnna1, pou5f3, mtrex, aurka, stm, ezh2, gdf3, acvr2ba, nanog, wdr43, racgap1, dkc1, snai1a, smyd5, desi2, tdgf1, ninl, dvl2, sass6, chd7, spns1, mylipa, asb11,
rarab, sox3, cyp26a1, sall4, st14a, rbpja, rab8a, tp53, tnpo2a, pnn, hdac1, ssrp1a, tbx16, grhl3, dock1, vrtn, tjp3, epb41l5, cdh1, ryk, caprin2, epcam, esco2, gna13b, cdk2,
rac1a, bmb, snu13b, slc25a25a, llgl2, akap12b, apela, cdc6, dtl, atp2b1a, nucleolin, ddx39ab, vox, mych, prmt6, hmmr, gspt1l, brd2a, her5, vgll4l, ttk, sp1, plk1, rad21a, kif11,
pard6gb, porcnl, fzd7b, ahctf1, sox11b, galnt3, top2a, slc43a1a, id1, mapk14a, jmjd6, cdt1, cnp, ctnnb2, lnx2b, med24, ror2, ctcf, rbmx, dnmt1, unga, hcfc1a, elavl2, tmprss4a, ajuba,
cdc25b, nus1, flii, smarca4a, ccnd1, axin1, irag2, aspm, znf574, acvr1l, cnot8, rrm2, bmp15, elovl7b, fbl, vangl2, cyp11a1.1, elavl1a, uhrf1, smad5, mid1ip1l, cxcr4a, nipblb, fgfr1a, sox19b,
pak4, etv4, brca2, pwp2h, sae1, ncaph

Gene set: axis specification
